Organism: Homo sapiens
Source: Enrichr library Rummagene signatures
Set type: gene sets mined from supplementary tables of open-access papers
Resource: https://rummagene.com/

Labelled up (13):
- APOOL (apolipoprotein O like)
- ARFGEF2 (ARF guanine nucleotide exchange factor 2)
- CA12 (carbonic anhydrase 12)
- CAMKK2 (calcium/calmodulin dependent protein kinase kinase 2)
- ETV5 (ETS variant transcription factor 5)
- FBLN7 (fibulin 7)
- GNG2 (G protein subunit gamma 2)
- MT-ND6 (mitochondrially encoded NADH dehydrogenase 6)
- MYO18A (myosin XVIIIA)
- PLEKHO1 (pleckstrin homology domain containing O1)
- PPIF (peptidylprolyl isomerase F)
- RIN2 (Ras and Rab interactor 2)
- THADA (THADA armadillo repeat containing)

Gene set: PMC9538974-JCB 202111137 TableS3.xlsx-AD16 EX527 Up Genes GO BP-Unnamed 151
Study: PMC9538974
